Compound: Eslicarbazepine acetate
Species: Homo sapiens
Database: DSigDB
Evidence: approved drug, PubChem bioassay activity

Targets (10):
- SCN10A (sodium voltage-gated channel alpha subunit 10)
- SCN11A (sodium voltage-gated channel alpha subunit 11)
- SCN1A (sodium voltage-gated channel alpha subunit 1)
- SCN2A (sodium voltage-gated channel alpha subunit 2)
- SCN3A (sodium voltage-gated channel alpha subunit 3)
- SCN4A (sodium voltage-gated channel alpha subunit 4)
- SCN5A (sodium voltage-gated channel alpha subunit 5)
- SCN7A (sodium voltage-gated channel alpha subunit 7)
- SCN8A (sodium voltage-gated channel alpha subunit 8)
- SCN9A (sodium voltage-gated channel alpha subunit 9)
